Oral synechia
Homo sapiens, Human Phenotype Ontology gene annotations

Fibrous band between the mucosal surfaces of the upper and lower alveolar ridges.

Identifier: HP:0010285
Synonyms: Synechiae of the mouth
Parent terms: is a Abnormal oral mucosa morphology

Genes with this phenotype in their diseases (3):
- RIPK4 (receptor interacting serine/threonine kinase 4): Bartsocas-Papas syndrome 1 (OMIM:263650, 4/4)
- TCTN3 (tectonic family member 3): Orofaciodigital syndrome type 4 (ORPHA:2753, very frequent)
- TGDS (TDP-glucose 4,6-dehydratase): Pierre-Robin sequence-Manzke dysostosis-clinodactyly of the index finger syndrome (ORPHA:1388, occasional)
